# PMC3045450__F4

Organism: Homo sapiens
Source: Harmonizome dataset PFOCR Pathway Figure Associations 2024
Set type: pathway
Association: protein-pathway associations extracted from figures in published literature
Measurement: association by literature curation

NAViGaTing the Micronome - Using Multiple MicroRNA Prediction Databases to Identify Signalling Pathway-Associated MicroRNAs (Pathway Figure Optical Character Recognition, )

Genes (14):
AKT1 EIF4E EIF4EBP1 FOXO1 PARK7 PDK1 PIK3CA PIK3R2 PTEN RHEB RPS6KB1 TP53 TSC1 TSC2

Study: PMC3045450
Link: https://pfocr.wikipathways.org/figures/PMC3045450__F4.html
